# GNF-PF-2812

Organism: Homo sapiens
Source: DGIdb

Targets (9):
- SMN1 (survival of motor neuron 1, telomeric): DTC
- PKM (pyruvate kinase M1/2): DTC
- VDR (vitamin D receptor): DTC
- MITF (melanocyte inducing transcription factor): DTC
- PLK1 (polo like kinase 1): DTC
- KDM4A (lysine demethylase 4A): DTC
- SMN2 (survival of motor neuron 2, centromeric): DTC
- AGTR1 (angiotensin II receptor type 1): DTC
- RAB9A (RAB9A, member RAS oncogene family): DTC
